Organism: Bos taurus
Source: Gene Ontology annotations
Aspect: biological process
Evidence codes: IEA electronic annotation

Genes annotated directly (1):
- IRF7 (interferon regulatory factor 7): involved in, IEA

Further genes annotated to more specific terms (1):
- SARM1 (sterile alpha and TIR motif containing 1)

GO term: regulation of MyD88-independent toll-like receptor signaling pathway
Any process that modulates the frequency, rate, or extent of MyD88-independent toll-like receptor signaling pathway.
Identifier: GO:0034127
Synonyms: regulation ofMyD88-independent TLR signaling pathway; regulation ofMyD88-independent toll-like receptor signalling pathway
Parent terms: is a regulation of toll-like receptor signaling pathway
Regulates: regulates MyD88-independent toll-like receptor signaling pathway
Child terms with annotated genes: negative regulation of MyD88-independent toll-like receptor signaling pathway (1)
